Organism: Homo sapiens
Source: Probes & Drugs

Targets (4):
- ADAMTS4 (ADAM metallopeptidase with thrombospondin type 1 motif 4): biochemical pActivity 6.81
- ADAMTS5 (ADAM metallopeptidase with thrombospondin type 1 motif 5): inhibitor; biochemical pActivity 7.72; cellular pActivity 7.2; drug target
- MMP14 (matrix metallopeptidase 14): biochemical pActivity 5.49
- MMP2 (matrix metallopeptidase 2): biochemical pActivity 6.43

Compound: ALDUMASTAT
